# TWIST2 (twist family bHLH transcription factor 2)

Organism: Homo sapiens
Source: ChEA3 tissue library, skin
Content: genes co-expressed with the factor in samples of this tissue

Co-expressed genes (300):
MRGPRF VASN MXRA8 IGFBP4 CD248 LOXL1 MRC2 ADAM33 NFATC4 COL6A2 THY1 EFEMP2 PCOLCE COL6A1 ADGRA2 FBLN1 FBLN2 TMEM119 ZCCHC24 MMP2 CNTNAP1 FBLN5 RECK EVA1B CSF1
C1R KANK2 ANPEP TRIOBP RCN3 ENG IL1R1 EMILIN1 FAM20C CERCAM NFASC PRRX2 SECTM1 CEMIP PODN HIC1 CREB3L1 CLIP3 MYL9 MAN2B2 RAB3IL1 NUMBL OAF PDGFRB JDP2
TRIM8 DRAM1 ADGRD1 CPZ COLEC12 SOD3 SVEP1 EHD2 ARHGEF25 ISLR PIP5K1C SSC5D LRP1 CYB5R3 CLEC11A ADAMTS2 COL1A2 PTGIS PLPP3 ALDH3B1 S100A4 AEBP1 FKBP10 ADM PAM
MTSS2 SYDE1 THBS2 RTL8C GLIS2 LAMB2 COL1A1 ZBTB47 RIPOR3 ST6GALNAC6 TNFSF12 COPZ2 ACKR4 LAMA4 BDKRB2 KCNK2 OR1J4 B3GNT9 CD99 BRI3 TSPAN4 GJD3 ADRA2A SCARF2 HSPB6
C1S GAS6 STC2 COL12A1 LMCD1 PTX3 MASP1 ZYX TWIST1 COL6A3 S1PR3 NFIX MOXD1 C1RL SMPD1 SLIT3 A4GALT GRK5 DMPK P3H3 MME SRPX PEA15 PLBD2 GREM2
TGFB1I1 CALHM2 LOX TMEM47 TIMP2 EXT1 IDUA ZNF358 CTIF PDZRN3 TMEM200B EMILIN2 DKK3 ALPK2 SDF4 RCN1 LAYN TP53I11 FMOD MGLL TFE3 C1QTNF1 CDH11 TNS2 ATP6V0CP3
MXRA7 GREM1 PAMR1 LRP3 OLFML3 SLC2A10 PDGFRA PARVA CAVIN1 FBLN7 F10 LTBP2 PLIN3 TNFRSF1A NID2 AC234582.2 SLC39A13 TRAM2 CLMP ABL1 GGTLC4P LY6E NHERF2 ATP8B2 ECE1
SERPINH1 VSTM4 COL8A2 SELENOM GPR176 SHISA4 CAVIN3 PLPPR2 CCBE1 NUCB1 FLOT1 AHRR ANXA6 LIMK1 CHPF2 COL16A1 PODNL1 LMOD1 CPXM2 PLXND1 EGFL6 CUEDC1 EVC CXCL12 CXCL6
ANGPTL2 PLOD1 TRNP1 PTK7 TNC MEIS3 CACNA1C MLLT1 ERGIC1 HOXA11 FOXF2 ROR2 LPAR1 NID1 VSIR MXRA5 ACVRL1 LBH CLIP2 CD151 PCDHGB7 HSD3B7 TMEM240 GPSM1 SLC1A7
SIX5 SHOX2 CD81 TCEAL3 CTSA CBLN3 C14orf132 GRINA POFUT2 ANXA11 MAP1A NTN1 PDLIM7 ZHX3 MGAT1 RGMB MYO1C BACE1 OSBPL5 RASA3 SULF1 RSPO3 FLNC PCDHGB5 ELN
TBX4 NATD1 NLGN2 CKAP4 SNX9 BMPER FGFR1 PKN1 HSPB7 STS BIN1 FBXL7 P3H1 IRAG1 IGFBP6 CCDC92 SPEG FKBP9 LRP10 PRAF2 RIN3 PDE4A MVP DPP4 CCDC85B
FBN1 SERPING1 CITED2 TPM2 UBXN6 MKX CD99L2 PRELP TCIRG1 SGSH AC090094.1 RBPMS CDIPT SNX18 NAGLU CCDC102A DENND5A SORBS3 KIF7 DOK1 CAPN5 SCAMP4 CCN1 FAM20A RRAGA
